Transcription factor: ZNF84 (zinc finger protein 84)
Species: Homo sapiens
Database: ChEA3 tissue library, hematopoietic
Content: genes co-expressed with the factor in samples of this tissue

Co-expressed genes (300):
NANOGNBP3 RPL7P4 YWHAEP1 RP11-75A9.1 RP1-181J22.1 NR1I2 ZC3H4 POU5F1P6 TMEM62 AC006509.4 DEFA11P RP11-673D15.7 AC005040.3 TAS2R42 EDA2R CFAP276 RPS15A ZNF271P AF131216.1 METTL24 FAM131B ARMC10 SPMAP1 TECTA MTHFD2L
CHCHD2P8 OR2AT1P PLCXD1 RP11-109N23.6 ZNF354A TRIM42 RLIMP2 ARID5B ZNF570 RP11-274B21.12 OR1S1 DDX19A RP11-1166P10.8 RP11-290L1.4 RMI1 MTRF1 GH1 RP11-368M16.6 RP5-1061H20.3 RP11-241I20.4 RPS3AP44 ERG RP4-781L3.1 OMA1 PGAM1P3
ZKSCAN4 RP1-199H16.6 C8orf44-SGK3 ANKRD33B GARIN5A GOSR2 MIF4GD RP11-140L24.3 ARHGEF39 UBTFL8 CTD-2623H2.7 TSEN2 ATPAF1 PTCHD3P1 SOCS2 WNK2 RP11-63P12.2 LACTB2 ZNF891 RAB4A GNAI1 SZRD1 RP11-576C12.1 AP1M1 RP11-318G8.1
SGPP2 WDR35 IFITM9P RP11-55J15.2 CTD-2587H24.1 VIPAS39 RABIF RMDN3 RP11-44N12.4 RPL7AP56 PRKAG3 TOMM40L NUTF2 ZNF318 TMOD2 RBM4B DEMA1 MAP2K5 PRORY DCK GSTA9P LRCH2 PREX2 EIF2B5 BRD9P2
RP5-926E3.1 TERB1 TFAP2E MLIP EEF2K MICU3 MYO1H RPL19P18 KIF25 NDUFS5P1 HSD17B11 COMMD2 RP11-718B12.5 BRD9 KCNT1 XYLT2 ZNF559 SMG1P6 SPDYA KY AZI2 HNRNPA1P53 FEM1A IPMK RP11-1H15.1
ZNF286B RP11-820I16.2 RP11-5O23.1 ALG1L2 IFT54 RP11-567O18.1 BSPRY SOCS6 TRAP1 PTTG3P IMPA1 AC004938.5 GAPDHP69 RP11-1021N1.1 MAP7D3 GLT8D2 MRPS31P5 ERI3 RPL23AP72 ZDHHC2 RP11-403D15.1 ZNF83 SPAAR DZIP1 CTC-451P13.1
ATPAF2 NGEF TRPS1 FBXO46 MAPDA B3GAT2 ZNF614 USP6NL PUM3 SLC25A31 UGT8 EIF4E3 PTPDC1 AC012354.8 GPAA1P2 CLDN10 SETX MAD2L1 DCT AC105339.1 MTPAP AC006994.3 CTB-187L3.1 RUNX1 MSTN
MTND4LP5 MZT1 SUCLG1 EBAG9P1 ARR3 RP11-1023L17.1 GALNT11 RPS4XP15 FMC1 DPH6 RPLP1P13 DRC3 RP11-1084A12.1 FAM185A ARHGAP17 NBPF17P CDKL4 ZNF530 SUFU SCHIP1 IQCH ARPIN-AP3S2 GAPDHP20 EGLN1 RECQL5
RP11-216M21.1 NSUN6 SHPK ANGPT1 IQSEC1 STAC PPARG RPL7P7 AC104389.32 MRPS21P1 COPB2 OPALIN ENPP7P11 OR1S2 RP11-355O1.7 INGX NKAIN3 FO538757.2 ACYP1 TMEM179B NDUFAF7 CNTNAP5 CNDP1 RP13-198D9.4 CCDC144A
HVCN1 TRIM60P14 KAZALD1 SH2D4B LRRFIP2 RAC1P5 C1QTNF2 RP13-395E19.4 PPFIBP1 LINC01347 CTC-554D6.1 ANKRD20A2P RP11-411B6.6 IL33 AC138744.2 NCOA3 UBA52P8 XPOTP1 RP11-778D9.9 POPDC1 UGT1A1 HNRNPKP3 GSDMB BLOC1S2 NT5C2
RP11-231C14.8 RP11-274J15.2 ITGB3BP CRIPTO3 BZW1P1 NBEA RP11-366M4.11 RP11-793H13.12 RP11-452D2.2 RP4-635E18.9 ANKUB1 RPL7P23 RP11-424E7.3 EMP1 TMEM126B ANXA7 SPRED3 RP11-296O14.2 DHRSX PQBP1 NBPF22P TRBV7-4 SOX12 CCDC62 HERC5
RP11-147I11.1 RP11-764I5.1 RPS3AP39 RSPH10B ECEL1P2 RP11-927P21.5 CLBA1 DDX11L9 TPM3P6 SLC29A4 CNGA1 ZNF593 OR8B7P ZNF121 RP11-701I24.1 THOC5 RP11-181C21.4 NPFFR2 RPL21P10 RPL7P6 YWHAQP5 RPL39P18 LGI1 BOLA1 AC013267.1
